Organism: Mus musculus
Source: SMPDB, Enrichment Map gene sets
Note: members projected from human orthologs

Genes (2):
Ace Agt

Pathway: Rescinnamine Action Pathway
Identifier: SMP0000155
